Organism: Homo sapiens
Source: DSigDB
Evidence: ChEMBL activity

Targets (2):
- ADRB1 (adrenoceptor beta 1)
- ADRB2 (adrenoceptor beta 2)

Compound: alprenolol
